abnormal snout morphology
Mus musculus (genes given as human orthologs), Harmonizome dataset MPO Gene-Phenotype Associations

any structural anomaly of the anterior facial part of the face or muzzle containing the oral and nasal regions (Mammalian Phenotype Ontology, MP_0000443)

Link: http://www.informatics.jax.org/searches/Phat.cgi?id=MP:0000443
Set type: phenotype
Association: gene-phenotype associations from phenotyping studies of knockout mice
Measurement: association by various assays depending on phenotype

Genes (137):
- ACAN (aggrecan)
- ADAMTS2 (ADAM metallopeptidase with thrombospondin type 1 motif 2)
- ADAMTS6 (ADAM metallopeptidase with thrombospondin type 1 motif 6)
- AGAP1 (ArfGAP with GTPase domain, ankyrin repeat and PH domain 1)
- ALKBH1 (alkB homolog 1, histone H2A dioxygenase)
- ALX4 (ALX homeobox 4)
- APAF1 (apoptotic peptidase activating factor 1)
- ARID5B (AT-rich interaction domain 5B)
- ARSB (arylsulfatase B)
- ASPH (aspartate beta-hydroxylase)
- BAZ1B (bromodomain adjacent to zinc finger domain 1B)
- BCL2 (BCL2 apoptosis regulator)
- BHD
- BMP5 (bone morphogenetic protein 5)
- CASK (calcium/calmodulin dependent serine protein kinase)
- CBS (cystathionine beta-synthase)
- CDK2AP1 (cyclin dependent kinase 2 associated protein 1)
- CELSR1 (cadherin EGF LAG seven-pass G-type receptor 1)
- CHD7 (chromodomain helicase DNA binding protein 7)
- CHUK (component of inhibitor of nuclear factor kappa B kinase complex)
- COL11A1 (collagen type XI alpha 1 chain)
- COL11A2 (collagen type XI alpha 2 chain)
- COL2A1 (collagen type II alpha 1 chain)
- CREBBP (CREB binding lysine acetyltransferase)
- CSF1 (colony stimulating factor 1)
- CTNNB1 (catenin beta 1)
- DAAM2 (dishevelled associated activator of morphogenesis 2)
- DDR2 (discoidin domain receptor tyrosine kinase 2)
- DLG1 (discs large MAGUK scaffold protein 1)
- DLX5 (distal-less homeobox 5)
- DLX6 (distal-less homeobox 6)
- DNAH5 (dynein axonemal heavy chain 5)
- DNAI1 (dynein axonemal intermediate chain 1)
- DNMT3B (DNA methyltransferase 3 beta)
- DSC1 (desmocollin 1)
- E2F4 (E2F transcription factor 4)
- EGFR (epidermal growth factor receptor)
- EXOC3L2 (exocyst complex component 3 like 2)
- FBLN5 (fibulin 5)
- FBXO11 (F-box protein 11)
- FES (FES proto-oncogene, tyrosine kinase)
- FGF6 (fibroblast growth factor 6)
- FGFR1 (fibroblast growth factor receptor 1)
- FGFR2 (fibroblast growth factor receptor 2)
- FGFR3 (fibroblast growth factor receptor 3)
- FOS (Fos proto-oncogene, AP-1 transcription factor subunit)
- FOXC1 (forkhead box C1)
- FREM1 (FRAS1 related extracellular matrix 1)
- FREM2 (FRAS1 related extracellular matrix 2)
- GJA1 (gap junction protein alpha 1)
- GTF2I (general transcription factor IIi)
- GTF2IRD1 (GTF2I repeat domain containing 1)
- GUSB (glucuronidase beta)
- HAPLN1 (hyaluronan and proteoglycan link protein 1)
- HESX1 (HESX homeobox 1)
- HIC1 (HIC ZBTB transcriptional repressor 1)
- HRAS (HRas proto-oncogene, GTPase)
- HSPG2 (heparan sulfate proteoglycan 2)
- HYAL2 (hyaluronidase 2)
- IDUA (alpha-L-iduronidase)
- IFT172 (intraflagellar transport 172)
- IGF2BP1 (insulin like growth factor 2 mRNA binding protein 1)
- IHH (Indian hedgehog signaling molecule)
- INPPL1 (inositol polyphosphate phosphatase like 1)
- IRF6 (interferon regulatory factor 6)
- ITGB1BP1 (integrin subunit beta 1 binding protein 1)
- KDF1 (keratinocyte differentiation factor 1)
- KDM4B (lysine demethylase 4B)
- KMT2A (lysine methyltransferase 2A)
- LEF1 (lymphoid enhancer binding factor 1)
- LMNA (lamin A/C)
- LMO4 (LIM domain only 4)
- LPAR1 (lysophosphatidic acid receptor 1)
- LRIG3 (leucine rich repeats and immunoglobulin like domains 3)
- LRP2 (LDL receptor related protein 2)
- LTBP1 (latent transforming growth factor beta binding protein 1)
- LTBP3 (latent transforming growth factor beta binding protein 3)
- MDGA2 (MAM domain containing glycosylphosphatidylinositol anchor 2)
- MIA3 (MIA SH3 domain ER export factor 3)
- MIR140 (microRNA 140)
- MKS1 (MKS transition zone complex subunit 1)
- MMP14 (matrix metallopeptidase 14)
- MMP2 (matrix metallopeptidase 2)
- MSX1 (msh homeobox 1)
- NABP2 (nucleic acid binding protein 2)
- NEK1 (NIMA related kinase 1)
- NIPBL (NIPBL cohesin loading factor)
- NPR2 (natriuretic peptide receptor 2)
- NSUN2 (NOP2/Sun RNA methyltransferase 2)
- NXN (nucleoredoxin)
- OPA3 (outer mitochondrial membrane lipid metabolism regulator OPA3)
- OSTM1 (osteoclastogenesis associated transmembrane protein 1)
- OTX2 (orthodenticle homeobox 2)
- PAX6 (paired box 6)
- PAX7 (paired box 7)
- PBX1 (PBX homeobox 1)
- PDS5B (PDS5 cohesin associated factor B)
- PFAS (phosphoribosylformylglycinamidine synthase)
- PRDM16 (PR/SET domain 16)
- PRKRA (protein activator of interferon induced protein kinase EIF2AK2)
- PRRX1 (paired related homeobox 1)
- PTH1R (parathyroid hormone 1 receptor)
- PTHLH (parathyroid hormone like hormone)
- PTK7 (protein tyrosine kinase 7 (inactive))
- PTPN11 (protein tyrosine phosphatase non-receptor type 11)
- RAF1 (Raf-1 proto-oncogene, serine/threonine kinase)
- RAI1 (retinoic acid induced 1)
- RERE (arginine-glutamic acid dipeptide repeats)
- ROR2 (ROR family WNT receptor 2)
- RPL38 (ribosomal protein L38)
- RYK (receptor like tyrosine kinase)
- SATB2 (SATB homeobox 2)
- SCHIP1 (schwannomin interacting protein 1)
- SETD5 (SET domain containing 5)
- SFN (stratifin)
- SH3PXD2B (SH3 and PX domains 2B)
- SIRT1 (sirtuin 1)
- SLC25A21 (solute carrier family 25 member 21)
- SLC35D1 (solute carrier family 35 member D1)
- SMC3 (structural maintenance of chromosomes 3)
- ST14 (ST14 transmembrane serine protease matriptase)
- TBC1D32 (TBC1 domain family member 32)
- TBX15 (T-box transcription factor 15)
- TFAP2A (transcription factor AP-2 alpha)
- TGIF1 (TGFB induced factor homeobox 1)
- TIPARP (TCDD inducible poly(ADP-ribose) polymerase)
- TNFRSF11A (TNF receptor superfamily member 11a)
- TRIP11 (thyroid hormone receptor interactor 11)
- TRPM6 (transient receptor potential cation channel subfamily M member 6)
- TUBB2B (tubulin beta 2B class IIb)
- TWIST2 (twist family bHLH transcription factor 2)
- VANGL2 (VANGL planar cell polarity protein 2)
- VDR (vitamin D receptor)
- VPS54 (VPS54 subunit of GARP complex)
- WNT5A (Wnt family member 5A)
- XYLT1 (xylosyltransferase 1)
- ZC3HC1 (zinc finger C3HC-type containing 1)
